vertical system neuron
Drosophila melanogaster, Alliance of Genome Resources curated wild-type expression

Giant neuron of the lobula plate with a dendritic arbor that extends along the dorsal-ventral axis of the lobula plate and an axon terminal projecting to the protocerebral region (Scott et al., 2002). It receives synaptic input both in lobula plate layer 4 (Mauss et al., 2015), and in the protocerebrum. It has its synaptic output in the latter (Raghu et al., 2007). They innervate both the superior and inferior, posterior slope (Boergens et al., 2018). Cells of this class are involved in the optomotor response (Joesch et al., 2008) and exhibit directionally selective responses during the presentation of vertically moving periodic gratings. Each VS cell possesses its distinct receptive field (Joesch et al., 2008).

Identifier: FBbt:00007516
Synonyms: VS; VS neuron
Parent terms: is a lobula plate giant neuron; is a adult visual projection neuron

Genes expressed here (1):
- nAChRalpha7 (nicotinic Acetylcholine Receptor alpha7): (adult stage, immunohistochemistry) PMID:19306209
